Phenotype: abnormal memory B cell differentiation
Species: Mus musculus
Database: Mouse Genome Informatics, Mammalian Phenotype annotations of single-gene genotypes
Description: atypical production of or inability to produce distinctly differentiated long-lived B cells that are readily activated upon reencounter of an antigenic determinant; memory B cells differentiate from antigen-activated B cells which have been selected for expression of higher affinity immunoglobulin
Identifier: MP:0008095
Parent terms: is a abnormal B cell differentiation; is a abnormal memory B cell morphology

Genes whose perturbation gives this phenotype (3):
- Fcamr (Fc receptor, IgA, IgM, high affinity): Fcamr<tm1Shib>/Fcamr<tm1Shib> PMID:19549827
- Ptgs2 (prostaglandin-endoperoxide synthase 2): Ptgs2<tm1Unc>/Ptgs2<tm1Unc> PMID:17114452
- Cr2 (complement receptor 2): Cr2<tm2.1(HLA-A)Crr>/Cr2<tm2.1(HLA-A)Crr> PMID:19706534; Cr2<tm1Hmo>/Cr2<tm1Hmo> PMID:19706534
